Kinase: SIK1 (salt inducible kinase 1)
Species: Homo sapiens
Database: KEA3, BioGRID 2021 library
Content: binding partners from BioGRID

Interacting proteins (28):
APPBP2, EEF1A1, ELAVL1, FBXO22, GINS2, GINS4, H2BC21, HDAC5, HNRNPH1, KIF20A, MAP3K7, MAPT, MCM2, NMNAT1, PRKAA1, PRKACA, RNF2, RPA1, RPL3, SIK2, SIK3, STK11, SUPT5H, TAB2, UBE2E1,
VIRMA, XPO1, YWHAZ
